Gene set: B Cell Activation (GO:0042113)
Species: Homo sapiens
Database: Enrichr library GO Biological Process 2026
Set type: genes annotated to a Gene Ontology biological process
Resource: http://www.geneontology.org/

Genes (103):
ADGRG3, LYN, IL11RA, PHB2, FCRL5, IFNA8, NFAM1, FNIP1, CASP8, MEF2C, IL4, IL10, IFNA4, IFNK, GPS2, RAG2, CD19, MS4A1, IFNE, AQP8, PTPRC, MALT1, BLNK, IL6ST, PIK3R3,
MSH2, CD79A, CD180, DNAJB9, FLT3, IFNB1, IL11, BTK, HDAC4, PRKCB, ITGA4, RAG1, IFNA16, CD22, DCAF1, PIK3R2, TCF3, IFNA14, CHRNB2, HHEX, IFNA10, IFNA13, CEBPG, PLCG2, FCRL1,
PIK3R1, KIT, PCYT1A, C3, ITGB1, AICDA, PHB1, PIK3CD, HDAC5, VCAM1, FLT3LG, IFNA2, ZBTB7A, CLCF1, ZAP70, CHRNA4, NHEJ1, IFNA21, CD40LG, GPR183, LAX1, IFNA17, ADAM17, IFNW1, HDAC9,
RABL3, CD86, TPD52, PTPRJ, TOP2B, LYL1, SLC39A7, PAX5, PTPN2, VAV1, CD70, CR2, SLC25A5, IFNA5, KLF6, CD79B, BCL2, EPHB2, IFNA6, JAK3, RASGRP1, BANK1, LAT2, HSPD1, CD40,
IFNA7, CTPS1, AKAP17A
